Organism: Saccharomyces cerevisiae S288C
Source: Gene Ontology annotations
Aspect: biological process
Evidence codes: IMP mutant phenotype

Genes annotated directly (1):
- CCC1 (Ccc1p): involved in, IMP PMID:34203091

GO term: detoxification of iron ion
Any process that reduces or removes the toxicity of iron ion. These include transport of iron away from sensitive areas and to compartments or complexes whose purpose is sequestration of iron ion.
Identifier: GO:1990461
Parent terms: is a detoxification of inorganic compound; part of response to iron ion
